GTEx Pituitary 20-29 vs 30-39
Homo sapiens, Enrichr library GTEx Aging Signatures 2021

Set type: genes differentially expressed between older and younger samples
Resource: https://gtexportal.org/

Up-regulated or higher (250):
GUSBP3, SMN2, TNFRSF17, LINC02616, CCBE1, SATL1, PWP2, IGFBP1, LOC388282, LOC102723971, TMC3, FGG, GH2, NPHS1, SRGAP3-AS2, MNX1-AS1, LINC02677, USP9Y, SLC35F3, MYT1L-AS1, RN7SL19P, TTLL2, RPL21P13, PADI3, ABCG8,
TNIP3, CWH43, GBA3, LINC02408, SLC5A4-AS1, UGT3A2, OR7E158P, MCCD1, RPS3P2, KRT40, LDLRAD1, HTR6, RNU6-118P, NCAPGP2, UBE2Q2P11, SCG5-AS1, HTR5A, SPPL2C, RTP3, DUX4L9, GPR12, TBXT, CSH1, MYLK3, FGA,
KLHL1, LINC01345, RN7SL846P, DMBX1, NXPE1, RPS4Y1, LOC100421622, GPR139, TRIM64EP, LINC02138, LINC01973, CYP2A7, TPH2, LOC100422188, TUFMP1, PITPNM2-AS1, LINC00525, CSHL1, LOC100130714, LINC01087, TTTY14, FADS6, LINC02623, ASNSP1, NLGN4Y,
RN7SL589P, FGB, ERC2-IT1, CTRB1, CNPY1, PRTN3, CRP, RPL31P2, KRT18P6, GTF2IP5, LOC101928797, LINC02783, LGALS9C, LINC00398, RPEL1, LINC01201, MAGEC2, RASSF10-DT, DDX3Y, PRDM14, LMX1A, PGA3, LOC646666, NOTO, LINC02009,
LINC02275, UTY, ADH1A, SNORD17, DMBT1L1, LOC101927787, LINC01014, PRSS2, ZNF385B, FAM216B, CLNK, SBK2, CLSTN2-AS1, EIF1AY, NPIPB15, ACCSL, UGT2B4, LINC02461, LINC01257, LDC1P, KCNJ16, LINC01518, TXLNGY, SLC32A1, MUC5AC,
NDUFV1-DT, LINC01613, CATSPER4, SMARCE1P1, CLEC4G, CACNG2, CCDC27, KDM5D, SLC10A6, MAT1A, ANKRD33, SSTR5-AS1, FRMD7, PAX3, PGA5, LINC02232, PLPPR5-AS1, SPMIP2, SYT8, LINC01198, PURPL, LIPJ, MUC19, OR5BH1P, LOC285626,
TMPRSS11A, CCKAR, PGC, RNU4-23P, MIR670HG, OR10G3, MYO1H, TUB-AS1, TPTE, LINC01444, LINC00348, EXOC1L, LINC00616, TGM4, RFX6, RN7SL812P, NKX1-2, CSNK1G2-AS1, MUC7, KRT25, LCN15, UBTFL1, FAM3B, CDRT15, LOC349160,
LOC728877, TMEM213, KIRREL2, ACSBG2, OR4A47, LOC100310782, RPL21P105, TMEM18-DT, MACC1-AS1, TMSB4Y, LAMP5-AS1, MYO3B-AS1, CLDN25, PRRT1B, REG1A, CEACAM22P, LOC442028, PRKAR1B-AS2, C13orf42, ADGRF1, CRIPTO, CACNA1G-AS1, HSD17B2, MROH2A, ACTL11P,
ZSCAN4, LOC105378052, OTOGL, NAT8B, GATD3, LINC02901, SOFU1, LINC00635, HS3ST6, RPS10P8, ITLN1, LOC100422687, BPIFB2, APCS, ZACN, CHRNB3, RHBDF1P1, KC6, LINC01524, ATP6V1B1, VN1R54P, PIP, LINC01471, MYO3B, CSTL1,
LOC101926892, LINC02538, BSND, BPIFA1, H1-8, LINC02729, AADACL2, LINC00052, SALRNA2, PNPLA1, GPR15, REG1B, BFSP2, TUSC8, LINC02800, LOC105374516, FGL1, ZFY, LDHC, TCP11X1, LOC101928416, LOC401442, BCORP1, ZP1, SPATA31C1

Down-regulated or lower (250):
GPR42, GGTLC2, OXT, OPALIN, AVP, CCIN, FGF23, ADAMTS4, SLC34A1, GRIA3, LINC00670, OPRK1, EDN3, SPTA1, INGX, HTR3C, NLGN4X, MGAT3-AS1, CASQ2, ADCY8, LOC439933, CST2, UBD, LINC01411, SIRPD,
LINC01206, OLIG2, ERMN, MYBPH, LHFPL3, CLEC17A, FAT3, RGS4, HTR2C, GOLGA8F, LHX2, RPSAP52, IL36RN, SLC27A6, SHH, MTATP8P2, PDCL3P6, PTPRT, CRH, RPL34P28, NDUFB4P8, HTR1A, GATA4, DLGAP1, RGR,
OTP, CSMD1, CALB2, ADAD1, KRT18P37, TMEM89, ZP2, CNTFR-AS1, TRH, FEZF1, RPS4XP14, CAPNS2, HEPACAM, CPSF4L, PAX7, MTRNR2L12, LHX1, LOC100505588, GJA5, SFTPB, HAND1, GABRR1, MTCO1P53, GTSF1, LOC100419851,
LMO7DN, CCL3L3, XIRP1, BCYRN1, SERPINE1, RPL9P14, GSTM1, PROK2, LOC102724908, SCN1A, MDGA2, CDK6-AS1, SPP1, MIR9-2HG, LOC105371967, GNRHR2P1, SLC35D3, FGF8, ABCC12, NKX6-2, SLC22A6, LINC00906, SLITRK1, LRP4, FZD8,
RPS14P1, CACNG3, HMGA2, VSTM2B-DT, INSL5, TTPA, LOC400553, C10orf105, GRIK3, SRD5A2, LEF1-AS1, PRDM16, TREML1, GDF5, PTPRT-DT, MOBP, NLRP7, SACK1B, GPR88, BARX1-DT, FFAR1, B3GALT1-AS1, LOC105372990, LHX1-DT, LUZP2,
RPL9P18, RAX, NKX2-1, FOXE1, LINC01561, BMPR1B-DT, EDNRB, HMGB3P10, WIF1, COL25A1, MTCO1P40, NR2E1, VAX1, TCF24, SST, MTND1P23, ANGPTL1, ESM1, HOXC12, TMT1B, CNDP1, ADGRG7, MOXD1, SLC19A3, WDR49,
KRTAP11-1, ADM, OLIG1, RPL9P28, IP6K3, LEF1, HPYR1, B3GALT1, LOC100507403, PMP2, HOXB9, LOC102724050, CYSLTR2, TMSB15A, LGR5, SUN3, XIST, LINC02043, LOC101927855, MT1A, TAS2R43, SLITRK2, VSTM2B, SYNDIG1L, ART1,
CDH16, LOC101927159, HSFX2, NOG, LINC01639, TTC29, LOC283731, STAC2, MTRNR2L6, KCNE3, IL6, VEGFA, LOC107986453, CPN2, HS6ST2, SOSTDC1, C1QL2, ITPRID1, NTSR2, LMO7DN-IT1, RPSAP14, CLDN10, SLC1A3, DLGAP1-AS3, CYP4F60P,
MT1JP, LOC339298, FEZF1-AS1, LINC00609, MOG, DNM3-IT1, G6PC2, CRYM, ADORA3, CTXND1, LINC02207, NKX2-1-AS1, GFRA2, GPRACR, STMN4, CXCL14, PLP1, FCN3, SALL3, STRIT1, LBHD2, IGF2BP3, SELE, C11orf86, MAL,
NOS2P3, CCL22, RPL7P7, VPS26BP1, MIR9-1HG, DLGAP5, BTG3-AS1, IYD, SYF2P2, RPL23AP80, MLC1, PELATON, SEMA3G, LOC107986412, AURKB, OTX2-AS1, GFAP, GABRA3, ACTG2, PAX2, SNORA9B, POU3F3, NAV2-AS4, BARX1, OSM
